positive regulation of dopamine metabolic process
Rattus norvegicus, Gene Ontology annotations

Any process that activates or increases the frequency, rate or extent of the chemical reactions and pathways involving dopamine.

Identifier: GO:0045964
Synonyms: positive regulation of dopamine metabolism; up regulation of dopamine metabolic process; up-regulation of dopamine metabolic process; upregulation of dopamine metabolic process
Parent terms: is a positive regulation of amine metabolic process; is a regulation of dopamine metabolic process
Regulates: positively regulates dopamine metabolic process
Child terms with annotated genes: positive regulation of dopamine biosynthetic process (3)
Aspect: biological process
Evidence codes: IDA direct assay; IMP mutant phenotype; ISO sequence orthology

Genes annotated directly (5):
- Gpr37 (G protein-coupled receptor 37): acts upstream of or within, ISO
- Abat (4-aminobutyrate aminotransferase): involved in, IMP PMID:11239920
- Maob (monoamine oxidase B): involved in, IMP PMID:12175458
- Npy (neuropeptide Y): involved in, IDA PMID:19579268
- Hprt1 (hypoxanthine phosphoribosyltransferase 1): involved in, ISO

Further genes annotated to more specific terms (3):
Epas1 Park7 Vps35
